Organism: Homo sapiens
Source: Enrichr library Virus-Host PPI P-HIPSTer 2020
Set type: human proteins that interact, or are predicted to interact, with a virus or viral protein
Resource: http://phipster.org/

Genes (51):
ARHGEF4, ATM, B2M, BAG3, CD200R1L, CD244, CD274, CD4, CD8A, CD8B, CTLA4, FLT4, FN1, GPA33, GRB2, HAPLN1, HAPLN2, IGSF3, IGSF6, IGSF9, ILDR1, ITGA4, JAM3, KIR3DS1, LILRB1,
LILRB2, MPZL1, MPZL3, PTPRD, Q6P2N6, SCN3B, SFN, SIRPA, SIRPB1, SIRPB2, SIRPD, STAT1, STAT3, THY1, TREM2, TRGV3, VCAM1, VPREB3, VSTM2B, VSTM4, YWHAB, YWHAE, YWHAG, YWHAH, YWHAQ,
YWHAZ

Gene set: Influenza A virus (A/Korea/426/1968(H2N2)) neuraminidase (gene: NA)
